# SOMATOSTATIN

Organism: Homo sapiens
Source: DGIdb

Targets (5):
- SSTR1 (somatostatin receptor 1): agonist; ChEMBL
- SSTR2 (somatostatin receptor 2): agonist; ChEMBL
- SSTR3 (somatostatin receptor 3): agonist; ChEMBL, DTC
- SSTR4 (somatostatin receptor 4): agonist; ChEMBL
- SSTR5 (somatostatin receptor 5): agonist; ChEMBL
